Set: Ganglioside GM2 (d18:0/20:0)
Species: Homo sapiens
Database: Harmonizome dataset HMDB Metabolites of Enzymes
Link: http://www.hmdb.ca/metabolites/HMDB11900
Set type: metabolite
Association: protein-metabolite associations by manual literature curation
Measurement: association by literature curation

Genes (44):
B3GALT4, B3GALT5, B3GNT5, B4GALNT1, CD1A, CD1B, CD1C, CD1D, CD1E, CPTP, GBA2, GBGT1, GLTP, GLTPD2, GM2A, GPAA1, LBP, NEU3, NPC2, PIGA, PIGB, PIGC, PIGF, PIGG, PIGH,
PIGK, PIGL, PIGM, PIGN, PIGO, PIGP, PIGQ, PIGS, PIGT, PIGU, PIGV, PIGW, PIGX, PIGY, PIGZ, PLEKHA8, PLEKHA8P1, ST3GAL5, ST8SIA1
